Organism: Caenorhabditis elegans
Source: WormEnrichr library RNAi Phenotypes WormBase 2018
Set type: genes associated with a phenotype

Genes (16):
asg-1, atp-1, F25H2.4, fars-1, idha-1, K07A12.5, ncbp-1, nuo-2, rpl-19, rpl-23A.2, rps-20, rps-26, rps-7, tin-44, vab-10, vha-10

Gene set: terminal arrest variable WBPhenotype:0000063
